Transcription factor: ETS2 (ETS proto-oncogene 2, transcription factor)
Species: Homo sapiens
Database: DoRothEA
Confidence scale: A (highest, curated) to E (lowest, predicted from motifs or co-expression)

Confidence A, positive mode of regulation (30):
TP53, FLI1, CSF3R, CHRNE, TERT, PDE7A, JAK3, MMP3, ANGPT2, BRCA1, PTHLH, IL5, CDK1, CSF2, CDKN2A, MSR1, PSEN1, ICAM1, CD163, EGR1, IL12B, FOS, MMP9, MDM2, CGA,
VWF, ERG, FOSL1, MYC, ANPEP
